Disease: multicentric Castleman disease
Species: Danio rerio
Database: Alliance of Genome Resources disease annotations
Description: A Castleman disease characterized by systemic inflammatory symptoms, polyclonal lymphoproliferation, cytopenias, and multiple organ system dysfunction caused by a cytokine storm often including interleukin-6.
Identifier: DOID:0111152
Synonyms: HHV-8-associated multicentric Castleman disease; HHV8 Multicentric Castleman Disease; Idiopathic multicentric Castleman's disease; KSHV-Associated Multicentric Castleman Disease; KSHV Muticentric Castleman Disease; MCD
Parent terms: is a Castleman disease
Evidence codes: IEA electronic annotation

Associated genes (1):
- cabin1 (calcineurin binding protein 1): implicated via orthology, IEA based on Cabin1 (Mmu)
